Organism: Saccharomyces cerevisiae S288C
Source: Saccharomyces Genome Database phenotype annotations

Genes whose perturbation gives this phenotype (1):
- PYP1 (putative phosphoric monoester hydrolase): null, classical genetics PMID:30240188

Phenotype: utilization of carbon source: absent (mannitol)
Parent terms: is a utilization of carbon source: absent
